Relations of Homo sapiens WDR74 in curated interaction databases, through Pathway Commons

WDR74 interacts with ACE2 (BioGRID) [PMID 36057605]; ARHGAP23 (IntAct/BioGRID) [PMID 32203420]; ARHGAP40 (BioGRID) [PMID 32203420]; ARHGEF19 (IntAct/BioGRID) [PMID 32203420]; ARHGEF4 (IntAct/BioGRID) [PMID 32203420]; ARHGEF5 (BioGRID) [PMID 32203420]; ATG16L1 (BioGRID) [PMID 30196744]; B4GALT2 (BioGRID) [PMID 33961781]; BOP1 (BioGRID) [PMID 25825154]; BUB1B (BioGRID) [PMID 36736316]; BUD23 (BioGRID) [PMID 22939629]; CARD8 (IntAct/BioGRID) [PMID 26186194, 28514442]; CCDC140 (BioGRID) [PMID 33961781]; CCNF (BioGRID) [PMID 33729478]; CCNJL (IntAct/BioGRID) [PMID 26186194, 28514442]; CCT2 (BioGRID) [PMID 33961781]; CCT3 (BioGRID) [PMID 33961781]; CCT5 (BioGRID) [PMID 33961781]; CCT7 (BioGRID) [PMID 33961781]; CIB2 (BioGRID) [PMID 33961781]; D2HGDH (BioGRID) [PMID 33961781]; DCPS (BioGRID) [PMID 29478914]; DDX39B (BioGRID) [PMID 22939629]; DDX47 (BioGRID) [PMID 26344197]; DGCR8 (BioGRID) [PMID 33961781].
WDR74 interacts with DHX37 (BioGRID) [PMID 26344197]; DLG4 (IntAct/BioGRID) [PMID 21653829]; DNAJB6 (BioGRID) [PMID 33957083]; DNAJC9 (BioGRID) [PMID 33957083]; DPF2 (BioGRID) [PMID 28533407]; EEF1AKMT3 (BioGRID) [PMID 33961781]; FBXL9P (BioGRID) [PMID 33961781]; FGD1 (IntAct/BioGRID) [PMID 32203420]; FGFBP1 (BioGRID) [PMID 33961781]; FHIP1B (IntAct) [PMID 34882091]; GNL2 (BioGRID) [PMID 26344197]; H1-1 (BioGRID) [PMID 33961781]; H1-4 (BioGRID) [PMID 33961781]; HDAC11 (IntAct/BioGRID) [PMID 23752268]; IBTK (IntAct/BioGRID) [PMID 26496610]; IFI16 (BioGRID) [PMID 25693804]; KIF14 (BioGRID) [PMID 31586073]; LYAR (BioGRID) [PMID 33961781]; MAGEB2 (BioGRID) [PMID 33961781]; MAK16 (IntAct/BioGRID) [PMID 28514442, 33961781]; MECOM (BioGRID) [PMID 30462309]; MKI67 (IntAct/BioGRID) [PMID 26949251]; MYBBP1A (BioGRID) [PMID 33961781]; MYC (BioGRID) [PMID 29467282, 35013218, 36424410]; MYCN (BioGRID) [PMID 35013218].
WDR74 interacts with NCBP3 (IntAct/BioGRID) [PMID 26496610]; NEIL1 (BioGRID) [PMID 33961781]; NOP56 (IntAct/BioGRID) [PMID 26496610]; NPAS1 (BioGRID) [PMID 33961781]; NPM1 (BioGRID) [PMID 33961781]; NPM3 (BioGRID) [PMID 33961781]; NR2C2 (BioGRID) [PMID 30463901]; NSUN2 (BioGRID) [PMID 22939629]; NUDT3 (IntAct/BioGRID) [PMID 21900206]; PABPC1 (IntAct) [PMID 26496610]; PDCL3 (BioGRID) [PMID 33961781]; PDGFRA (IntAct/BioGRID) [PMID 26496610]; PKN2 (IntAct/BioGRID) [PMID 26496610]; PPIP5K2 (BioGRID) [PMID 22939629]; PRKRA (BioGRID) [PMID 33961781]; PRNP (BioGRID) [PMID 36543142]; PUS7 (BioGRID) [PMID 22939629]; RAF1 (BioGRID) [PMID 36244648]; RARA (BioGRID) [PMID 33961781]; RBM3 (BioGRID) [PMID 26472337]; RBM4B (BioGRID) [PMID 33961781]; RCHY1 (IntAct/BioGRID) [PMID 25416956]; RGS2 (IntAct/BioGRID/HPRD) [PMID 16169070, 21900206]; RNF4 (BioGRID) [PMID 29180619]; RPF1 (IntAct/BioGRID) [PMID 28514442].
WDR74 interacts with RPL11 (BioGRID) [PMID 33961781]; RPL13 (BioGRID) [PMID 33961781]; RPL13A (BioGRID) [PMID 33961781]; RPL17 (BioGRID) [PMID 33961781]; RPL19 (BioGRID) [PMID 33961781]; RPL28 (BioGRID) [PMID 33961781]; RPL3 (BioGRID) [PMID 33961781]; RPL30 (BioGRID) [PMID 33961781]; RPL35 (BioGRID) [PMID 33961781]; RPL4 (BioGRID) [PMID 33961781]; RPL7A (BioGRID) [PMID 33961781]; RPLP0 (BioGRID) [PMID 33961781]; RPSA (BioGRID) [PMID 33961781]; RRP1B (IntAct) [PMID 20926688]; RRS1 (BioGRID) [PMID 26344197]; SH3BP1 (BioGRID) [PMID 32203420]; SRP14 (BioGRID) [PMID 33961781]; SRPK3 (BioGRID) [PMID 33961781]; SRSF5 (BioGRID) [PMID 33961781]; SRSF6 (BioGRID) [PMID 33961781]; SSB (BioGRID) [PMID 26344197]; STAU1 (BioGRID) [PMID 29395067]; THOC5 (IntAct/BioGRID) [PMID 26496610]; UBE3C (BioGRID) [PMID 22939629]; USP7 (BioGRID) [PMID 22939629].
WDR74 interacts with VAT1 (BioGRID) [PMID 22939629]; VPS35 (BioGRID) [PMID 35271311]; XPO1 (BioGRID) [PMID 26673895]; ZC3H10 (BioGRID) [PMID 33961781]; ZC3H15 (BioGRID) [PMID 26344197]; ZC3H3 (BioGRID) [PMID 33961781].